Set: growth factor receptor binding (GO:0070851)
Species: Caenorhabditis elegans
Database: WormEnrichr library GO Molecular Function GeneRIF Predicted zscore
Set type: genes predicted for the term from their co-expression with genes already linked to it

Genes (200):
acy-1, aex-3, ajm-1, alg-1, apa-2, apl-1, atgp-1, attf-4, B0198.3, bam-2, bug-1, C02B10.3, C06B8.7, C11E4.6, C29H12.6, C34F6.10, C35E7.4, cbp-1, ccb-1, cdh-1, cdh-9, cfi-1, chd-7, che-12, che-3,
ckk-1, cla-1, cpna-5, ctbp-1, daf-19, daf-3, daf-4, daf-5, ddr-1, ddr-2, dep-1, din-1, dip-2, dlg-1, dpy-21, dsh-1, dyc-1, dys-1, ebax-1, egl-19, egl-2, egl-30, egl-44, exc-7, F10E7.9,
F10G8.8, F25F8.1, F26F12.3, F28E10.1, F32B5.7, F33G12.6, F43B10.1, F46H5.4, F54E4.3, F57A8.1, fln-2, fmi-1, fmil-1, frm-3, frm-5.1, frm-7, gei-8, gid-2, gogo-1, gpb-1, grdn-1, grk-1, hda-4, hif-1, hlb-1,
hlh-30, hmr-1, inx-1, inx-10, jac-1, jip-1, jmjd-3.1, jnk-1, jph-1, K02A6.3, K05F1.6, K09F5.6, kin-29, klc-2, kpc-1, ldb-1, let-526, lin-14, lin-17, lin-59, lit-1, lrch-1, lrk-1, lrp-2, M02E1.1,
madd-2, magi-1, magu-2, mapk-15, max-1, mef-2, mig-10, mig-15, mig-38, mig-39, miz-1, mml-1, mpz-1, myrf-2, ncam-1, ncx-3, nhl-3, nhr-1, nhr-3, nlr-1, nrx-1, nsy-1, olrn-1, pac-1, pef-1,
pitp-1, plc-1, plx-2, ptp-1, ptp-3, ptr-5, R04E5.8, rbc-1, rgs-1, rgs-6, rig-1, rig-3, rpi-2, rpm-1, rsf-1, sad-1, sax-3, scd-1, sea-2, sem-4, set-19, shn-1, slo-1, sma-9, spc-1,
spv-1, sup-37, syd-1, syd-2, syg-1, syg-2, T13H5.1, T28D6.4, tag-278, ten-1, toca-1, toe-4, tol-1, ttbk-7, ttyh-1, twk-13, uig-1, unc-10, unc-103, unc-13, unc-16, unc-18, unc-2, unc-33, unc-36,
unc-41, unc-44, unc-49, unc-53, unc-70, unc-73, unc-79, unc-80, unc-83, vab-3, W03G11.4, W06H8.6, wdfy-3, Y39G10AR.11, Y43F8C.3, Y54G2A.26, Y64G10A.7, Y67D8C.9, Y97E10AR.1, zag-1, ZC443.3, zfh-2, zfp-1, ZK287.1, zoo-1
